Exercise-Induced Myalgia
Homo sapiens, Harmonizome dataset DisGeNET Gene-Phenotype Associations

The occurrence of an unusually high amount of muscle pain following exercise. (Human Phenotype Ontology, HP_0003738)

Link: https://www.disgenet.org/browser/0/1/0/C1850830
Set type: phenotype
Association: gene-phenotype associations curated from genetic association studies
Measurement: genetic association by data aggregation from genome-wide association and other genetic association studies

Genes (37):
- ACADM (acyl-CoA dehydrogenase medium chain)
- ACADVL (acyl-CoA dehydrogenase very long chain)
- AGPAT2 (1-acylglycerol-3-phosphate O-acyltransferase 2)
- AMPD1 (adenosine monophosphate deaminase 1)
- AMPD3 (adenosine monophosphate deaminase 3)
- ANO5 (anoctamin 5)
- BIN1 (bridging integrator 1)
- BSCL2 (BSCL2 lipid droplet biogenesis associated, seipin)
- CAV1 (caveolin 1)
- CAV3 (caveolin 3)
- CAVIN1 (caveolae associated protein 1)
- CD36 (CD36 molecule (CD36 blood group))
- DMD (dystrophin)
- DNM2 (dynamin 2)
- DYSF (dysferlin)
- FKRP (fukutin related protein)
- FLNC (filamin C)
- FOS (Fos proto-oncogene, AP-1 transcription factor subunit)
- LAMA2 (laminin subunit alpha 2)
- LMNA (lamin A/C)
- LPIN1 (lipin 1)
- LPIN2 (lipin 2)
- LPIN3 (lipin 3)
- MATR3 (matrin 3)
- MTMR14 (myotubularin related protein 14)
- MYF6 (myogenic factor 6)
- PGAM2 (phosphoglycerate mutase 2)
- PGK1 (phosphoglycerate kinase 1)
- PHKA1 (phosphorylase kinase regulatory subunit alpha 1)
- PPARG (peroxisome proliferator activated receptor gamma)
- PYGM (glycogen phosphorylase, muscle associated)
- RNASEH1 (ribonuclease H1)
- RRM2B (ribonucleotide reductase regulatory TP53 inducible subunit M2B)
- RYR1 (ryanodine receptor 1)
- SLC25A42 (solute carrier family 25 member 42)
- STIM1 (stromal interaction molecule 1)
- TRIM32 (tripartite motif containing 32)
